# Max (Max protein)

Organism: Mus musculus
Source: ChIP-Atlas target genes
Method: ChIP-seq peaks within 1 kb of the transcription start site, averaged over public experiments; at most 1,000 genes are listed

Genes ranked by mean peak score (1000):
Hdac2, Zfp280d, Cops7a, Ptprs, Ube2q1, Micu2, Spop, Pemt, Dhx40, Trim44, Meiosin, Ubfd1, Ears2, Stag3, Gpc2, Nucleolin, Sdf4, B3galt6, Ciart, Osgep, Apex1, Pprc1, Zcwpw1, Cc2d1a, Brme1,
Eif5a2, Kif2a, Mepce, Tmem185b, Mcrip1, Prmt3, Dctd, Mllt1, Pogk, Tma16, Fut2b, Med31, 4930563E22Rik, Tcam1, Clptm1l, Anapc11, Alyref, Dhrs13, Ddx4, Rpp38, Npm1, Pus7l, Irak4, Cmc1, Stk31,
Uqcc2, Rasef, Tex12, Retreg2, Cnppd1, Ccne2, Ddhd2, Tfdp1, Rrs1, Akap11, Gas2, Fancf, Igf2r, Rab8a, Rnf130, G6pc3, Ivns1abp, Tdrkh, Mettl1, Eef1akmt3, Shmt1, Fbxo33, Spata22, Rbm46, Smap1,
Ptpdc1, Gar1, Atic, Tasor, Pigw, Myo19, Pus3, Ddx25, Timm9, 2700049A03Rik, Lamp1, Top6bl, Gm3411, Hspa9, Morc2a, Kdm3a, Mfsd1, Aip, Hormad1, Kbtbd7, Bcl7b, Fam185a, Ccdc146, Cstf1, Aurka,
Gtf2ird2, Mtg1, Plekhg4, Foxred2, Rnf145, Pms2, Aimp2, Hsf5, E2f6, Uspl1, Obi1, Neto2, Tesmin, Tex19.1, Vps16, Pced1a, Kbtbd6, Zpbp, Dynlt2a2, Dynlt2a3, Arhgdia, Ssbp4, Usp36, Wdr4, Psme3,
Dazl, Supv3l1, Rad50, Ercc6l2, Srd5a1, Nsun2, Mybbp1a, Fam178b, Ugp2, Iho1, Ermardl2, Map10, Slc25a31, Rnf212b, C1qbp, Tcte3, Pyurf, Cetn3, Cdk5rap3, Gm2237, Igfbp3, Ermardl1, Mei1, Sox30, Shcbp1l,
Tdrd12, Atl3, Gm3636, Gm3739, Boll, Sil1, Rnf17, Ppia, Sycp2, Serf1, Klhl22, Mapk8, Atad3a, Saysd1, Rabl6, Polr3h, Ece1, Lipe, Sycp1, Phf7, Gtf2f2, Bap1, Phf20, Nudt9, Nle1,
Fem1al, Paqr9, Ercc6, Pcbp1, Papolb, Zfp623, Ctcfl, Slc26a2, Rnf157, Rnf212, Riox2, Slc33a1, Eid1, Mga, Bcap29, Top1, Nr1d2, Tasor2, Vars1, D17H6S56E-5, Ctnnd1, Clcn3, Trmo, Rae1, Telo2,
Wee1, Tdrd1, Hexa, Mael, Pnldc1, Pde4a, Mettl13, Btbd18, Fer, Kctd9, Cdca2, A430005L14Rik, Mesp2, Dhx33, Casp7, Ccdc134, Parp11, Mrs2, Tmed3, Rpp25, Gm3500, Stx4a, Med11, Nup205, Pfn4,
Nop2, Trim65, Nme2, Mrpl23, Pom121, Riok2, Gpbp1, Akap1, Zfp692, Nhlrc1, Gm3488, Ndufaf4, Trmt61a, Pdxp, Rybp, Dnajb3, Mov10l1, Nbea, Xtbd1, Sybu, Ttc32, Mrm1, Gpr176, Smyd2, Nup85,
Snx18, Msh4, Snx5, Mgme1, Mrto4, Emc1, Odc1, Lypd4, Dmrtc2, Zbtb44, Jag2, Mars2, Agpat5, Ccdc166, Zmym6, 4930447C04Rik, Cox5a, Ppm1a, Dnaaf10, Pno1, Acat1, Xpot, Hspa12a, Eno4, Atf7,
Larp1, Ybx2, Henmt1, Atp6v1h, Kbtbd12, Ddah1, Rpl12, Lrsam1, Susd1, Gm3752, Syce2, Usp16, Zfyve16, Pes1, Rap1gds1, Ppp1r3d, Fam217b, Ccdc158, Cad, Mapkapk5, Stat3, Kdm4c, Cpeb1, Adad1, Pdia5,
Odad4, Snx8, Abca3, Abca17, Prdm2, Dgat2, Cdk4, Gtf3c4, Ddx31, Adh5, Mtx3, Nme1, Stam2, Ppa1, Rps27a, Clhc1, Them6, Sae1, Kcnb1, Exosc5, Bckdha, Taf9, Rad17, Ak6, Vdac2,
Bmp2k, Trpm7, Ldha, Rpl5, Cnbp, Rps6ka5, Hemk2, Tbrg4, Gm17266, Smarca5, Ap3m1, Adk, Morc3, Rcbtb1, Pim3, Ifrd2, Cmtr2, Cep41, Zfp661, Sart3, Iscu, Sirt1, Zkscan2, Poli, Clns1a,
Eif5a, Zfp507, Psmg2, Cep76, Rsad1, Taf1c, Adad2, Ino80, Ilf3, Adnp, Pnpo, Zpbp2, Phospho1, Cfdp1, Nop58, Hps5, Gtf2h1, Mrps5, Gnas, Cdk7, Ermard, Nup50, Zfp292, Odad1, Rrn3,
Slc16a6, Arsg, Prr19, Smad2, Rrp1b, Trmt2a, Ranbp1, Abca1, Smarcad1, Sugp2, Armc6, Gpatch4, Dph6, Tmem250, BC048403, Arf6, Osbpl5, Slc25a25, 1700003F12Rik, 2610042L04Rik, Pus1, Ankrd31, Nr1d1, Erlin1, Klf16,
Eftud2, Dnaaf19, Prelid3a, Ccdc9, Tsnax, Dnajc27, Wdr43, Hdgf, Slc35b1, Calhm6, Tram1, Terb1, Golim4, Tssk3, Fam229a, Cdip1, Crtc1, Zfp385b, Ipo13, Naif1, Ilkap, Papola, Aatf, Wipf2, Rpl21,
Ppan, Ybx3, Sfi1, Srm, Mnd1, Zfp451, Ddx50, Ccdc85c, Wdr81, Nrxn1, Romo1, Nfs1, G3bp1, Tmem181a, Ube2i, Hgh1, Cluh, Trnt1, Tle7, Cyb5b, Lrrc58, Ankle2, Sycp3, Celf6, Mak16,
Tex10, Pbrm1, Rmi2, Aebp2, Tle6, Man1a2, Tomm20, Ap1b1, Cmss1, Qtrt1, Zranb2, Rps19, Bax, Nprl3, Anapc10, Abce1, Atxn7l3b, Utp20, Chst12, Txnl4a, Naa12, Polr3d, Spo11, Rab10, Gcsh,
Xrn2, Ddx18, Mesd, Psmd12, Ice1, Wbp2nl, Usp47, Ebna1bp2, Cfap57, Wipi1, Atp5mc2, Urb2, Taf5l, Polr2e, Mtdh, Wdr36, Trmt6, Mcm8, Rpia, Lrr1, Dusp2, Trappc10, Cct4, Ggct, Htr5b,
Polr3e, Skp1, Tssk6, Ndufa13, Prr23a2, Rbm43, Ubr5, Tars1, Secisbp2, Stt3b, Pelp1, Vps29, Rad9b, Gpr150, Galnt11, Gorab, Pou2f1, Fkbp6, Fam91a1, Nudcd2, Hmmr, Rps12, Pdzrn3, Rmdn1, Pla2g6,
Dcp2, Suz12, Slc35f2, Slc43a2, Naf1, Ezh2, Prpf3, Eef1e1, Zfp335, Trim28, Ran, Nat10, Letm2, Eif3a, Arhgap29, Tmem131l, Rasd2, Matcap1, Tlnrd1, Tsn, Rpl27, Fam174b, Ppat, Paics, Gm10406,
Ddx43, Ctps1, Zc3hav1l, Map1s, Alad, Gm3667, Gid4, Tmem97, Agbl3, Nup188, Dolk, Ttc13, Arv1, Ntsr2, Qtgal, Mrps7, Gga3, Pla2g12a, Nefh, Capn10, Sap25, Aard, Cers6, Stx17, Tmem11,
Prps1l3, Mipol1, Ddx21, Naa25, Rpusd4, Sir2l1, Trim35, Slc20a1, Ube3d, Sdad1, Rxylt1, Ltv1, Gm3264, Qng1, Polr1b, Actn2, Nfib, Zscan18, Cgas, Slc36a1, Foxn2, Rsl1d1, Eif3e, Chrac1, Cnih3,
Cdca7l, Slc9d1, Dcun1d2, Fzd3, Dync1li2, Npepl1, Marchf8, Trmt10a, Mttp, Syce1, Cyp20a1, Zfp105, Nt5c, Dnajb9, Upf2, Gpr180, Exosc10, Hadhb, Hadha, Iars1, Sc5d, Laptm4a, Pdf, Cpsf1, Thg1l,
Stpg2, Zfp438, Rpl10a, Yars1, S100pbp, Akip1, Gsto1, D16Ertd472e, Nagpa, Irak3, Fitm2, Ufm1, Rpl35a, Iqcg, Suclg1, Piezo1, Pts, Fbl, Sppl2b, Gmfb, BC049762, Tas1r1, Nol9, Slc25a33, Ppp1r15b,
Syce3, Ppp1r27, Lsm7, Elavl4, Gdpd1, Mthfd1l, Recql, Golt1b, Lap3, Rnps1, Meioc, Agfg2, Hspe1, Hspd1, Ppm1l, Tef, Golga5, Clk4, Zc3h8, Polr3f, Dzank1, Rpl19, Uhrf2, Dffb, Cep104,
Nptx2, Lipt2, Cox7a2l, Gdi2, Spout1, Angptl4, Pdcd2, Ldah, Ankrd28, Aspscr1, Ss18, 2410002F23Rik, Rcbtb2, Map2k7, Rpl10l, Rpl32, Canx, Afg2b, Rpl13, Pdap1, Bud31, Otud4, Hdhd2, Eif1ad, Banf1,
Znhit6, Polr3b, Klf11, Unc5d, Lyrm4, Fars2, Foxp2, Tcerg1, Birc6, Tbc1d7, Il6ra, Zbtb35, Pet117, Kat14, Tpst1, Lhpp, Mycbp2, Usp2, Slc49a4, Diaph1, Xpnpep3, St13, Zfp341, Taf12, Usp28,
Nolc1, Adcy7, Tfrc, Ccdc88c, Nme6, Blcap, Asmt, Cherp, Fam43b, Eif3b, Hyou1, Fmnl3, Ddx39b, Hnrnpab, C030006K11Rik, Lrrc8b, Lrrc51, Utp25, Gtf3a, Slc35e2, Smc5, Cdk6, Taf7l, Zc3h15, Rack1,
Snx15, Gnpnat1, Cep295, Mthfd2l, Ube2q2, Myo5a, Stam, Rnmt, Mims1, Tom1l1, Xrra1, Spcs2, Ubqln1, Ankrd37, Zbtb40, Strap, Atxn3, Zfp202, Slc25a42, Chchd6, Cavin3, Phf14, Slc7a2, Eif4g1, Sf3b3,
Cog4, Bin2, Slc39a14, Ppp1r3e, Ncln, Spdye4b, Rbak, Wdr77, Atp5pb, Txnip, Btg3, Adat1, Mcph1, Rpl38, Per3, Cd63, Ufsp2, Ccdc167, Cfap96, Ehd1, Usp31, Pdpr, Aph1c, Rida, Pop1,
Tsr1, Sgsm2, Pus7, Mri1, Fnip2, Glrx5, Ntmt1, Mrpl12, Nob1, Smc1b, Kbtbd13, Ipo4, B9d1, 4930524B15Rik, Coxfa4, Ripk4, Nup214, Tet3, Gm4779, 8030474K03Rik, Selenof, Hs2st1, Kti12, Mthfd1, Egr2,
Atp6v1c1, Hk2, Rcl1, Wrnip1, Rbbp5, Tbck, Aimp1, Washc4, Slc7a6, Tada1, Lztfl1, Wars2, Rpl17, Tbc1d15, Ncoa5, Mmaa, Slc39a11, Pgcka1, Akr1b1, Nsun3, Scfd2, Trim52, Stag1, Me2, Rps23,
Gm2956, Ydjc, Suclg2, Ccdc116, Dpp8, Khdrbs1, Hoxd1, Focad, Dtwd2, Mios, Eif4a1, Rmnd1, Dcph1, Podxl2, Nes, Rmp64, Brca2, Tial1, Rplp1, Hoga1, Arsb, Entpd6, Rps3a1, Srsf1, Lrrc8a,
Erdr1x, Cntln, Arhgef10, Abl2, Tarbp1, Rspry1, Psme3ip1, Ptger3, Taf4b, Msi2, Bfsp1, Fam227b, Dtwd1, Prpf39, Pabpc1, Rrp12, Drg2, Cacnb2, Hsph1, Proser1, Nhlrc3, Adpgk, Selenow, Rad54b, Fam3c,
Gm2897, Gna13, Slc61a1, Prpf19, Mrpl11, Mbd3, Twnk, Mrpl43, Bola1, Eif4b, Wdfy1, Fbxl5, Chlsn, Mfsd2a, Tomm70a, Tm9sf1, Aldh18a1, Rpsa, Coq8a, Mical2, 9130401M01Rik, Tada2a, Senp5, Fjx1, Ccnj,
Susd4, Elovl4, Ipo7, Cfap298, Loxl1, Usp6nl, Slc25a26, Slc30a7, Extl2, Pcolce2, Mlf1, Mknk1, Gtpbp4, Rps8, Ddx10, Larp4, Caprin1, Zfp94, Wsb1, Gm3173, U2af2, Qdpr, Smim19, Slc20a2, BC003965,
Gpat2, Rexo2, Rpl23, Klhdc4, Cep126, Pycr3, Fzd6, Nol11, Nol8, Cenpp, Cdc73, Selenos, Suds3, Ranbp2, Picalm, Tomm5, Colgalt1, Hint1, P4ha2, St3gal1, Slc29a1, Vash2, Mtrr, Fastkd3, Repin1,
Vcpkmt, Gpr26, Espl1, Fignl1, Bcas2, Heatr3, Ptbp3, Cdv3, Pdrg1, Cited2, Pfkfb3, Kmt5b, Fndc10, Scap, Hspa4l, Ung, Dmrtb1, Wdr5, Camta1, Rps11, Chd1l, Cox5b, Topaz1, Per2, Igfbp4
